# amacrine cell differentiation (GO:0035881)

Organism: Homo sapiens
Source: miEAA, GO Annotations indirect mature

microRNAs (45):
- hsa-miR-4531
- hsa-miR-204-5p
- hsa-miR-30a-5p
- hsa-miR-513a-3p
- hsa-miR-5192
- hsa-miR-576-5p
- hsa-miR-4282
- hsa-miR-6828-3p
- hsa-miR-4446-5p
- hsa-miR-26b-5p
- hsa-miR-4644
- hsa-miR-133a-5p
- hsa-miR-6071
- hsa-miR-4263
- hsa-miR-5003-3p
- hsa-miR-2681-5p
- hsa-miR-513c-3p
- hsa-miR-211-5p
- hsa-miR-620
- hsa-miR-29b-1-5p
- hsa-miR-4306
- hsa-miR-7849-3p
- hsa-miR-1-3p
- hsa-miR-3692-5p
- hsa-miR-627-3p
- hsa-miR-4755-5p
- hsa-miR-148b-3p
- hsa-miR-6835-3p
- hsa-miR-5006-3p
- hsa-miR-623
- hsa-miR-615-3p
- hsa-miR-1270
- hsa-miR-6771-3p
- hsa-miR-544a
- hsa-miR-6738-3p
- hsa-miR-3606-3p
- hsa-miR-299-5p
- hsa-miR-185-5p
- hsa-miR-3675-3p
- hsa-miR-519d-5p
- hsa-miR-4684-5p
- hsa-miR-6131
- hsa-miR-93-3p
- hsa-miR-335-5p
- hsa-miR-138-5p
